GO term: calmodulin-dependent protein phosphatase activity
Species: Aspergillus nidulans FGSC A4
Database: Gene Ontology annotations
Description: Catalysis of the reaction: protein serine/threonine phosphate + H2O = protein serine/threonine + phosphate, dependent on the presence of calcium-bound calmodulin.
Identifier: GO:0033192
Synonyms: calcium- and calmodulin-dependent protein phosphatase activity; calcium/calmodulin-dependent protein phosphatase activity
Parent terms: is a calcium-dependent protein serine/threonine phosphatase activity
Aspect: molecular function
Evidence codes: IBA biological aspect of ancestor; IEA electronic annotation

Genes annotated directly (1):
- cnaA: enables, IBA; IEA
